# SAMD12

Organism: Homo sapiens
Source: miEAA, miRTarBase mature

microRNAs (71):
hsa-miR-6749-3p hsa-miR-520f-3p hsa-miR-302c-3p hsa-miR-4691-5p hsa-miR-4287 hsa-miR-4796-3p hsa-miR-3667-3p hsa-miR-4685-3p hsa-miR-7850-5p hsa-miR-520d-3p hsa-miR-340-5p hsa-miR-142-5p hsa-miR-4535 hsa-miR-520c-3p hsa-miR-664b-3p hsa-miR-106b-5p hsa-miR-5011-5p hsa-miR-372-3p hsa-miR-3976 hsa-miR-492 hsa-miR-1277-5p hsa-miR-520e-3p hsa-miR-875-5p hsa-miR-3609 hsa-miR-571
hsa-miR-190a-3p hsa-miR-20a-5p hsa-miR-4635 hsa-miR-5586-3p hsa-miR-4529-3p hsa-miR-2117 hsa-miR-5590-3p hsa-miR-548n hsa-miR-302e hsa-miR-5584-3p hsa-miR-106a-5p hsa-miR-6832-3p hsa-miR-539-5p hsa-miR-659-5p hsa-miR-373-3p hsa-miR-4645-3p hsa-miR-4804-3p hsa-miR-4720-3p hsa-miR-302b-3p hsa-miR-570-3p hsa-miR-4273 hsa-miR-6861-3p hsa-miR-4776-5p hsa-miR-520b-3p hsa-miR-519d-3p
hsa-miR-6782-3p hsa-miR-20b-5p hsa-miR-7156-5p hsa-miR-4693-3p hsa-miR-93-5p hsa-miR-3144-3p hsa-miR-520a-3p hsa-miR-4520-2-3p hsa-miR-302d-3p hsa-miR-4520-3p hsa-miR-579-3p hsa-miR-6792-3p hsa-miR-6758-5p hsa-miR-6756-3p hsa-miR-526b-3p hsa-miR-302a-3p hsa-miR-17-5p hsa-miR-6856-5p hsa-miR-526b-5p hsa-miR-548ah-5p hsa-miR-144-3p
